MP:0009269 decreased fat cell size
Mus musculus, Enrichr library MGI Mammalian Phenotype 2017

Set type: genes associated with a phenotype

Genes (18):
- Adipor2 (adiponectin receptor 2)
- Agt (angiotensinogen)
- Dok1 (docking protein 1)
- Bub1b (BUB1B, mitotic checkpoint serine/threonine kinase)
- CCL13
- Cers6 (ceramide synthase 6)
- Dlk1 (delta like non-canonical Notch ligand 1)
- Dusp1 (dual specificity phosphatase 1)
- Irx3 (Iroquois related homeobox 3)
- Opa3 (optic atrophy 3)
- Plin2 (perilipin 2)
- Pgf (placental growth factor)
- Sik3 (SIK family kinase 3)
- Spart (spartin)
- Tlr2 (toll-like receptor 2)
- Tlr4 (toll-like receptor 4)
- Trpv1 (transient receptor potential cation channel, subfamily V, member 1)
- Wwtr1 (WW domain containing transcription regulator 1)
